GRK5/Grk5
Mus musculus, PTMsigDB

Category: kinase substrate sites curated by PhosphoSitePlus

Substrates and sites (2):
- Oprm1 (opioid receptor, mu 1): S375
- Oprk1 (opioid receptor, kappa 1): S369; T357; S356; T363
